NAD-dependent protein deacetylase activity
Mus musculus, miEAA, miRPathDB GO Molecular function mature

microRNAs (1):
mmu-miR-2861
